# PMC8405683-41419 2021 4120 MOESM2 ESM.xlsx-Sheet1-Table S2 MYCN-responsive Gene List 1 5 Fold P 0 05 MYCN

Organism: Homo sapiens
Source: Enrichr library Rummagene transcription factors
Set type: gene sets mined from supplementary tables of open-access papers
Resource: https://rummagene.com/

Genes (1118):
AASS, ABAT, ABCA5, ABCC3, ABHD4, ABI3BP, ACACA, ACADVL, ACAT1, ACBD4, ACBD7, ACSF2, ACSM3, ACSS1, ADAT2, ADCY1, ADGRA3, ADGRG1, ADSL, AEN, AGAP2, AGBL2, AHNAK2, AIMP2, AKAP1,
ALDH18A1, ALDH1B1, ALDH6A1, ALDOC, ALG1, ALG1L2, ALKBH6, ALKBH8, ALYREF, AMD1, ANAPC1, ANG, ANKRA2, ANKRD1, ANKRD27, ANO8, ANPEP, ANTXR1, AP1G2, AP5M1, APEX1, APH1B, APLP2, APOBEC3B, APOBEC3D,
APOBEC3F, APOBEC3G, APOBEC3H, ARFGAP3, ARID3B, ARL4C, ARL8A, ARMC3, ARMC6, ARMC9, ARMCX2, ASAP3, ASNS, ATAD3A, ATAD3B, ATAD3C, ATAD5, ATOSB, ATP1B2, ATP2B4, ATP5MC1, ATP6V0A1, ATP8B1, ATP8B3, AUNIP,
AZGP1, B3GALT6, BAG1, BAIAP2, BAX, BAZ2B, BCAT1, BCCIP, BCL11A, BCLAF1, BCORL1, BDH2, BLVRB, BMAL1, BMPER, BOP1, BORA, BRPF3, BTBD8, BTG2, BZW2, C1QBP, CA11, CA5B, CAD,
CADM4, CALCOCO1, CALML4, CAPN15, CAPN5, CAPN6, CAPNS1, CARF, CBFA2T2, CC2D2A, CCDC110, CCDC138, CCDC186, CCDC191, CCDC71L, CCDC80, CCDC86, CCL2, CCNA1, CCNE1, CCNG2, CCNJ, CD200, CD22, CD274,
CD68, CD82, CDC25A, CDC45, CDC6, CDCA7, CDCA7L, CDKN1A, CDS1, CEACAM1, CEACAM21, CEACAM5, CEACAM6, CEACAM7, CEBPG, CEMIP, CENPP, CENPV, CENPW, CEP44, CEP83, CFAP251, CFI, CHAC2, CHAF1A,
CHMP4C, CHPF, CHRNB1, CHST12, CIB2, CIPC, CISD3, CKMT1A, CKMT1B, CLDN10, CLDN12, CLIP2, CLIP3, CLN6, CLSPN, CLSTN3, CLU, CMSS1, CNKSR2, CNNM1, CNTFR, CNTN1, CNTNAP1, COA7, COG1,
COL1A1, COL3A1, COL6A1, COL6A2, COLEC12, COQ8A, CORO2A, CPE, CPEB4, CPNE2, CPNE7, CPT2, CRABP2, CRAT, CREB3L1, CREB3L3, CRISPLD1, CRY1, CSNK1G1, CSPP1, CTBS, CTF1, CTH, CTRL, CTSD,
CTSO, CTSS, CUL4A, CUL7, CUTA, CYB5D1, CYB5R1, CYLD, CYP1A1, CYP27A1, DBP, DCAF4, DCAF4L1, DCAF4L2, DCTPP1, DCUN1D5, DDIAS, DDX10, DDX31, DDX46, DENND3, DEPP1, DGKA, DHODH, DHPS,
DHX37, DHX9, DIS3L, DKC1, DKK1, DKK3, DLAT, DNA2, DNAAF9, DNAJC11, DNAJC18, DNAJC2, DNAJC4, DNALI1, DNASE1L1, DOCK6, DOK5, DOP1B, DPH2, DSCC1, DUS3L, DUSP1, DUSP14, DYRK1B, DZIP3,
E2F1, E2F2, E2F5, EARS2, EBF3, ECE1, ECM1, ECSIT, EDEM2, EEF2K, EEF2KMT, EEIG1, EFCAB3, EFEMP2, EFNA3, EGF, EHD2, EIF1AX, EIF1AY, EIF3J, EIF4EBP1, EIF5, ELAC2, ELAPOR1, ELOVL7,
ENC1, ENOPH1, ENTPD4, ENTR1, EPAS1, EPG5, ERBB2, ERCC6L, ERCC8, ESF1, ETNK2, EXO1, EXOSC5, FABP5, FABP5P3, FAM114A1, FAM149B1, FAM168A, FAM171A2, FAM216A, FAM221A, FAM228B, FAM234A, FAM43A, FAM81A,
FAM86B1, FAM86B2, FANCM, FARSB, FASN, FASTKD3, FAXDC2, FBL, FBXL7, FBXO30, FCHSD1, FEN1, FER1L6, FERMT1, FIG4, FJX1, FN1, FN3K, FNDC4, FRAT2, FRMD3, FRRS1L, FSTL1, FUCA1, FUS,
FXN, FZD3, GAA, GABPB1, GAL, GALNT12, GALNT13, GAR1, GBP1, GBP2, GBP3, GEMIN5, GFM1, GGCT, GINS2, GINS4, GLDC, GLMP, GMNN, GNB4, GNL3, GNL3L, GNPDA1, GNPNAT1, GOPC,
GPATCH4, GPD1L, GPR137C, GPR37, GPR63, GPRASP1, GPRC5A, GPRC5B, GPX3, GRAMD1C, GRB14, GRN, GSTM2, GSTT2, GSTT2B, GTF3A, GUCY1A1, GUF1, H1-0, H1-2, H1-5, H2AC21, H2AC4, H2AC8, H2BC13,
H2BC26, H3C13, H3C14, H3C15, H4C1, H4C11, H4C12, H4C13, H4C14, H4C15, H4C16, H4C2, H4C3, H4C4, H4C5, H4C6, H4C8, H4C9, HAUS6, HCFC1R1, HDAC5, HDAC6, HGSNAT, HID1, HIF3A,
HILPDA, HLA-DMA, HLF, HMGCL, HMGCS1, HNRNPM, HPSE, HPSE2, HSD11B2, HSD17B14, HSPA14, HSPA9, HSPB6, HSPBAP1, HSPD1, HSPG2, HSPH1, HTR1D, HTR2B, HYAL1, HYCC1, ICA1, ICAM1, IDNK, IDS,
IFI27, IFI27L1, IFI27L2, IFI35, IFITM2, IFITM3, IFRD2, IGFBPL1, IGIP, IGSF8, IL10RB, IL11, IL12RB2, IL15, IL1B, IL22RA1, IMP4, IMPDH1, INA, INHBA, INO80B, INSIG1, INSL3, INTS13, IPO4,
IQGAP3, IRAK2, IRF9, ISOC2, ITGA1, ITGA11, ITGA3, ITGA5, ITGB3, ITGB5, ITM2B, JPH1, JUP, KANK2, KAT2B, KATNB1, KBTBD8, KCND1, KCNQ5, KCTD18, KCTD7, KDELR3, KDM5B, KIAA0319L, KIAA0513,
KIF3C, KIF5C, KLF11, KLF9, KLHDC1, KLHDC2, KLHDC9, KLHL18, KLHL36, KREMEN1, LAMA5, LAP3, LAPTM5, LAYN, LDAF1, LGALS1, LGALS3, LGALS3BP, LGI1, LGR5, LHPP, LIAS, LIF, LIMS1, LIN9,
LIPG, LIPH, LMBRD1, LOXL2, LOXL3, LPAR3, LRIG3, LRP1, LRP10, LRP4, LRRC34, LRRC37A, LRRC37A2, LRRC37A3, LRRC37B, LRRC4B, LTBP3, LTBP4, LTV1, LYAR, LYST, MAD2L1, MAGED2, MAN2B1, MANSC1,
MAP1A, MARCHF2, MARK4, MARS2, MBD5, MBLAC2, MBNL3, MBTD1, MCM10, MCM3, MCM4, MCOLN2, MDN1, ME2, MEGF8, MELTF, MERTK, METTL1, METTL8, MFGE8, MFSD11, MFSD6, MGA, MICU3, MIDN,
MIF4GD, MIMS1, MIPEP, MIX23, MKKS, MKNK1, MMP14, MMUT, MPHOSPH6, MPPE1, MPV17L, MR1, MRC2, MRE11, MRM1, MRPL1, MRPL15, MRPL4, MRPL41, MRPS34, MRTO4, MSRB2, MTAP, MTBP, MTERF3,
MTFP1, MTFR1, MTFR2, MTHFD1L, MTHFD2, MTMR11, MTMR3, MVP, MYB, MYBBP1A, MYCBP2, MYCN, MYO1C, MYORG, NAA16, NAA25, NAGK, NANP, NAP1L5, NARS2, NAT10, NAV2, NBR1, NCAM2, NCOA1,
NCOA5, NCSTN, NDRG1, NDUFAF2, NDUFAF4, NDUFAF6, NDUFAF8, NEFL, NEFM, NEIL1, NEMP1, NES, NETO2, NFKBIB, NFKBIZ, NID2, NIT1, NLE1, NLGN2, NLGN3, NLN, NLRP1, NME1-NME2, NME2, NME2P1,
NMRK1, NOL11, NOL6, NOL8, NOL9, NOLC1, NOP14, NOP16, NOP56, NOPCHAP1, NOS2, NOTCH3, NOXRED1, NPC2, NPM1, NPR2, NR6A1, NSUN2, NSUN7, NT5DC2, NUAK2, NUCB1, NUCLEOLIN, NUDT19, NUMB,
NUP210, NUP62CL, ODC1, OLFML2A, OLFML3, OPHN1, OPTN, OR2T12, OR2T33, OR2T8, ORAI3, ORC1, ORC6, OSGEPL1, OTUD6B, P2RX4, PA2G4, PABPC1L, PACRGL, PADI3, PAG1, PAK1IP1, PALM, PAPPA, PARP3,
PARPBP, PATJ, PAWR, PAXIP1, PBK, PBX1, PCBP3, PCDHB10, PCDHB9, PCF11, PCOLCE, PDCD1LG2, PDE3B, PDE9A, PDGFRL, PDK4, PDSS1, PDZRN3, PER2, PES1, PFAS, PGAM1, PGAM2, PGAM4, PGAM5,
PGAP3, PGP, PGPEP1, PHEX, PHF1, PHLDA2, PHYH, PHYHIPL, PIGW, PIGZ, PIM1, PINX1, PLA2G4A, PLAU, PLCD3, PLD1, PLD3, PLD6, PLEKHH2, PLEKHM1, PLIN3, PLPP5, PLPPR2, PLSCR4, PLXDC2,
PLXNB2, PM20D2, PMAIP1, PML, PNO1, PNPLA2, PNPLA8, PNPT1, PNRC1, PODXL2, POLE2, POLR1A, POLR1B, POLR1E, POLR1F, POLR1G, POLR3B, POLR3G, POLR3K, POP1, PORCN, PPA1, PPARGC1B, PPAT, PPDPF,
PPID, PPIF, PPM1K, PPP1R13L, PPP1R15A, PPP2R5B, PPP4R3A, PPRC1, PRAF2, PRDX4, PRKAG1, PRMT3, PROCR, PROSER1, PRPS1, PRUNE2, PSAP, PSAT1, PSG1, PSG3, PSG4, PSG6, PSG7, PSG8, PSG9,
PSMG1, PTCHD4, PTDSS1, PTGER2, PTGFR, PTGS1, PTPRM, PTPRN, PTX3, PUM3, PUS1, PUS7, PYGO1, PYROXD2, QPRT, QRFPR, QSOX1, QTRT2, RAB27B, RAB3B, RAB3D, RAB6B, RABAC1, RABEPK, RAD54B,
RALGPS1, RASA4, RASA4B, RASGRF2, RASL10B, RBM19, RCL1, REEP6, RETREG1, REXO2, RFC3, RGS19, RGS9, RHBDF1, RIDA, RING1, RIOX1, RIOX2, RIPK1, RIT1, RMND5B, RND2, RNF157, RPIA, RPS6KC1,
RPUSD4, RRAS, RRBP1, RRP12, RRP15, RRP1B, RRP9, RRS1, RSPH3, RSRP1, RUMY1, RUMY2, RUMY3, RUMY4, RUNDC3A, RUSF1, RUVBL1, RWDD2A, RXYLT1, SAMD9L, SARAF, SAT1, SAT2, SBK1, SBNO1,
SCARB1, SCD, SCG2, SCPEP1, SDAD1, SDC1, SDC4, SEC24D, SECTM1, SELENBP1, SEMA3C, SEMA3E, SEMA4F, SEMA4G, SEMA6C, SEPHS1, SEPTIN4, SERINC1, SERPINB1, SERPINE1, SESN3, SETD6, SETMAR, SEZ6L2, SFRP1,
SFXN3, SFXN4, SGCB, SHISA4, SHMT2, SIAE, SKA3, SKAP2, SKP2, SLC10A5, SLC12A4, SLC12A6, SLC15A1, SLC16A1, SLC16A3, SLC17A5, SLC19A2, SLC19A3, SLC1A4, SLC22A17, SLC25A19, SLC25A32, SLC25A33, SLC27A5, SLC29A1,
SLC29A4, SLC2A10, SLC2A12, SLC35D2, SLC35F2, SLC37A1, SLC44A2, SLC44A5, SLC4A5, SLC50A1, SLC66A3, SLC6A15, SLC6A17, SLC7A2, SLC7A5, SLC7A6, SLC8B1, SLC9B2, SLCO4C1, SMIM14, SMIM3, SMPD1, SMPDL3B, SNN, SNPH,
SNRPN, SNURF, SNX29, SNX29P2, SORD, SORT1, SP140, SP140L, SPAG1, SPATA20, SPINT1, SPPL2A, SQLE, SQOR, SRFBP1, SRRT, SRSF1, ST3GAL3, ST8SIA5, STC1, STMN2, STOX1, STRADA, STRBP, STX1B,
STX3, STXBP2, SUPV3L1, SYN1, SYNE2, SYT11, SYT9, TAF4B, TAF5, TAP1, TAPBP, TBC1D2, TBC1D30, TBC1D4, TBC1D8B, TCP1, TCP11L2, TECPR2, TENT5C, TEP1, TERT, TESK1, TESK2, TEX15, TFAP2C,
TFAP4, TFB2M, TFRC, TGFB1I1, TGFB2, TGM2, THAP4, THBS3, THEMIS2, THNSL2, THOP1, THSD4, TICRR, TIGAR, TIMM10, TIMM21, TIMM44, TIMP3, TINF2, TIPE1, TLCD2, TLE3, TLR5, TM4SF19, TMC7,
TMEM106A, TMEM116, TMEM150C, TMEM158, TMEM255A, TMEM267, TMEM33, TMEM35A, TMEM35B, TMEM53, TMEM54, TMEM59L, TMEM63B, TMEM87B, TMEM8B, TMSB15A, TMSB4X, TMTC1, TNFAIP2, TNFRSF11A, TNFRSF9, TOM1, TOM1L2, TOMM22, TOMM40,
TP53INP1, TP53INP2, TPP1, TPTE, TPTE2, TRAPPC1, TRHDE, TRIP13, TRIT1, TRMT1, TRNT1, TRPM4, TSEN2, TSPAN31, TSSK3, TTC39B, TTF2, TTLL1, TTLL7, TUB, TUBG2, TYSND1, UCHL3, UGCG, UIMC1,
UNG, UQCRFS1, UQCRFS1P1, URB2, USE1, USP11, USP15, UTP14A, UTP14C, UTP15, UTP18, UTP20, UTP25, VAMP5, VANGL2, VAT1, VIPR1, VPS35L, VWDE, WDR35, WDR4, WDR43, WDR45, WDR77, WDR89,
WDTC1, XPO4, XYLB, XYLT2, YIF1B, YIPF2, YPEL1, YPEL3, YRDC, ZBTB2, ZBTB20, ZBTB8B, ZC3H6, ZDBF2, ZDHHC12, ZER1, ZFHX2, ZFP36, ZFPL1, ZFYVE1, ZKSCAN1, ZMAT1, ZMPSTE24, ZMYND12, ZNF107,
ZNF208, ZNF239, ZNF25, ZNF326, ZNF358, ZNF367, ZNF467, ZNF488, ZNF639, ZNF670, ZNF729, ZNF804A, ZNF91, ZNF99, ZNHIT6, ZSWIM4, ZSWIM8, ZYG11A

Study: PMC8405683
